cell-cell adhesion mediated by integrin (GO:0033631)
Rattus norvegicus, miEAA, GO Annotations indirect mature

microRNAs (2):
rno-miR-29b-3p, rno-miR-124-3p
